HSC-39
Homo sapiens, Enrichr library DepMap WG CRISPR Screens Sanger CellLines 2019

Set type: genes whose CRISPR knockout reduces the fitness of a cancer cell line
Resource: https://depmap.org/

Genes (552):
RBM18, NRBF2, CTNNB1, UBE2A, CHKA, ZFAND5, WARS2, YIPF5, MRPL43, SCAP, TRAPPC13, ALG13, CHORDC1, MATR3, FBXW7, KEAP1, IPO9, GET1, CSTF1, YEATS4, DGKD, XPOT, ACTR8, SOX2, TOE1,
SLC25A5, VPS54, PTMA, H2AC18, MRPL9, ELP2, SPINT1, TLK2, IDI1, MYH9, AKTIP, BAMBI, NONO, WASF2, ACTR3, BTF3, SINHCAF, DEFB129, NGRN, CFL1, RANBP1, GGNBP2, ATP5F1C, DDI2, VTI1B,
KMT2A, H3C15, MED26, FDPS, VPS26A, WAC, MRPL22, CDK2, SMARCA4, TBCC, ORC5, SLC35A2, TAF2, EIF4G1, POLR1E, TRPM7, MAP1LC3B, NARS2, MRPL48, MARS2, UBE2H, XPO5, NTRK3, UQCRQ, HGS,
PLG, COQ2, GNE, MRPL41, PTP4A1, MYBL2, GTF3C5, UBR1, RMI1, MAPK6, NACA, MRPL39, ASCC3, MRPL47, FLRT3, EXT1, MARCHF5, LLGL2, TFAP4, CFAP97, GET3, MT1B, SUMO2, FDFT1, PPP4R2,
EMC7, CELSR2, POLRMT, YPEL5, ABI1, GLUL, UQCRC1, ATP5PD, IER3IP1, MRPL33, BCS1L, ATP5PB, PARS2, AGR2, VPS51, EXOC8, LSM14A, TFDP1, VPS29, INTS14, IRS2, MRPL15, SFSWAP, ZNF705D, PLA2G4B,
LRPPRC, APIP, EIF4ENIF1, HIPK3, NUMA1, PRPF39, CDK6, COG8, GTF3C4, TMX2, ARHGAP26, RPN2, MRPL28, GPI, NFE2L3, CFAP20, KATNB1, INTS15, MIX23, VDAC2, MRPS35, NAA35, SERBP1, COG1, ALAS1,
SRP14, MRPL40, EIF4E2, DNM1L, OLA1, PPP1R15B, GATAD2A, COG6, PCM1, HSD17B10, ACACA, COX20, BCL9L, MRPL58, EPC2, OGDH, VPS50, MBNL1, ATP1B3, MRPL11, GATC, SUZ12, CMC1, ARFRP1, PMVK,
SRP72, MRPL50, CIT, ZRANB2, RAB10, HK2, EXTL3, DOHH, MRPL23, SARNP, PI4KB, TEFM, SRPRB, MRPL57, UBA6, JPH1, ANKRD52, MRPS12, KIF13B, TEN1, SUCLA2, CAB39, DNLZ, SNRPA, FNBP4,
GABPB1, FGFR2, SPTAN1, MRPL21, UMPS, MRPL53, STXBP3, SPINT2, RAD54L2, DNAAF5, METAP2, RPRD1B, TYMS, PIK3CA, VPS35, PTBP1, SDHB, ATP2B1, MRPL44, PELO, YWHAZ, MPI, GTF2H3, UNC50, YY1,
FKBPL, IMPDH2, UFC1, TSEN2, CDAN1, RMI2, NDUFV1, TELO2, NGLY1, ATP5PF, CHMP5, SSBP1, PRDM10, EPC1, RAD9A, RGPD2, PDSS1, JUP, MRPS25, ATL2, USP7, SPTLC1, EXT2, NAE1, MRGBP,
TTC7A, SLC2A1, EXOC7, MRPL4, SCGB1C1, MRPL32, MRPL3, PHF12, MRPS24, IGF1R, WNK1, CTAG1B, UBE3D, NRDC, FJX1, UCHL5, HNRNPM, CNTNAP3B, TRIM37, TRMT10A, IL18, COX5B, MRPL16, POLR1D, MRPS22,
DHPS, TOMM20, TAMM41, MTPAP, HSP90B1, UBE2Q1, MRPL38, MRPL54, VPS16, FAM91A1, MAPKAPK5, SNAP23, RRP36, RPS19BP1, DPF2, CNOT1, RNASEK, CTC1, TUBG2, DNMT1, KLF3, CAPN15, MRPS18C, RGPD1, CCAR1,
INTS5, SHQ1, TIPRL, KRTAP5-8, ANLN, ING3, LSS, UQCRC2, ZRSR2, MRPL37, MTRF1, MKI67, MBTPS1, SLC20A1, TWNK, ZNF98, POU5F1B, TTF2, LARS2, CCNL1, ATOH1, BRAT1, H2AC20, NOP9, RAB6A,
PPAT, FAF2, AIFM1, UGP2, KRTAP4-8, DRD5, FARS2, ANKRD18A, COG7, FH, SLC4A7, POLR2M, KIF14, NAA38, MRPS26, INO80B, DLST, AHCYL1, TNPO1, ETNK1, COX7C, NFRKB, MRPS34, KPNA4, CDIPT,
DPAGT1, TIMM23, CNOT9, TMEM167A, ATP5MGL, DROSHA, MCTS1, RFK, ACVR2A, SMAD4, MED8, NDUFS8, MIS18A, TRMT6, ARHGEF5, EFR3A, TMEM242, UBE2G2, GEMIN2, POU5F1, NDC1, THOC6, FLVCR1, GFM1, COG4,
ZMAT5, NDE1, MRPS28, COASY, TAPT1, NEK1, HNF1A, PIH1D1, RAB1A, GOLT1B, DNAAF10, EAPP, METTL17, TBL1XR1, EIF1AY, NFE2L1, NOP2, NAA25, TMEM41B, ANKRD11, GLE1, CAD, COX10, MRPS2, CMTR2,
ARHGAP5, NASP, PAICS, YWHAE, ARID2, RIC1, MCL1, UQCR10, SMG7, YARS2, CEP192, CBLL1, SQLE, STAG2, UBA5, SLC5A3, MYSM1, UBE2Z, INTS10, RPN1, CMIP, WDR73, MTERF4, SDHD, EIPR1,
VPS53, SKP2, ARPC2, USP15, KRT86, PRORP, PRKRIP1, UBA3, PGS1, TRA2B, ZNF236, FECH, OIP5, ARID4A, TAF8, NBAS, WDR24, ACIN1, GET4, MOCS3, CRLS1, NSMCE3, METTL1, NAMPT, TTC4,
DHODH, PPP1CC, EAF1, HMGB3, CADM4, MRPS18A, PPRC1, KRTAP9-6, COA5, MRPS17, AASDHPPT, RTCB, POT1, COXFA4, FURIN, ELF1, CMTR1, KCTD10, HUS1, POTEG, MTG2, PPP6C, DIDO1, RAB18, PGM3,
PPP3CB, ZFR, GATAD1, KDSR, MRPL10, TPI1, NMT1, MCMBP, MAGEA2, GLMN, PIGH, GATB, MAFG, RLIM, MRPL20, TXNRD1, TKT, E4F1, LSM10, SARS2, USP9X, DERL1, MRPS33, RTRAF, CDIN1,
PIK3C3, PTPA, VCX2, FOXA2, BTAF1, EMSY, COX6B1, RABIF, MRPS27, YTHDF2, CAMLG, TFAM, AGAP6, QRSL1, KAT5, CFAP410, CPSF4, VHL, FPGS, CMAS, MRPL24, CSH2, NIPBL, PGP, TSC22D2,
CENATAC, MRPS16, IQGAP1, EXOC5, MRPL45, MRPL27, GFPT1, UAP1, PERP, PPCS, RBM10, MVD, PPP6R3, GTF2H2, DDX3X, MRPL17, STN1, PRAC1, CAPZA2, HLA-DRB1, COG3, TMEM258, TUFM, GNB1L, RNF145,
MRPS5, CHCHD1
